Structure: larval A1-7-innervating DA3 motor neuron
Species: Drosophila melanogaster
Database: Alliance of Genome Resources curated wild-type expression
Description: Larval DA3 motor neuron that innervates a muscle of segments A1-7. Its dendritic arborization occupies the lateral domain of the ventral nerve cord neuropil. It exits the ventral nerve cord via the anterior root of the intersegmental nerve and innervates the DA3 muscle with type Ib boutons (Landgraf et al., 1997; Hoang and Chiba, 2001). Its soma is in the segment anterior to the muscle it innervates (Kohsaka et al., 2012).
Identifier: FBbt:00110233
Synonyms: A1-7 MN-DA3 neuron; A1-7 MN3-Ib; A1-7 U4 motor neuron; abdominal U4 neuron
Parent terms: is a abdominal segment motor neuron; is a larval dorsal A1-7-innervating ISN motor neuron; is a larval DA3 motor neuron

Genes expressed here (1):
- eve (even skipped): (embryonic stage 16, immunohistochemistry) PMID:12417636
